# congenital myopathy 17

Organism: Danio rerio
Source: Alliance of Genome Resources disease annotations
Evidence codes: IEA electronic annotation

A congenital myopathy that is characterized by hypotonia and respiratory insufficiency present at birth with associated with high diaphragmatic dome on imaging and that has material basis in homozygous mutation in the MYOD1 gene on chromosome 11p15.

Associated genes (1):
- myod1 (myogenic differentiation 1): implicated via orthology, IEA based on MYOD1 (Hsa)

Identifier: DOID:0081349
Synonyms: CMYO17; CMYP17; congenital myopathy with diaphragmatic defects, respiratory insufficiency, and dysmorphic facies; MYOD1-RELATED CONDITION; MYODRIF; MYOPATHY, CONGENITAL, DUE TO MYOD1 DEFICIENCY
Parent terms: is a autosomal recessive disease; is a congenital myopathy; is a respiratory failure; is a Facies
